Organism: Mus musculus
Source: Gene Ontology annotations
Aspect: molecular function
Evidence codes: IDA direct assay; IEA electronic annotation; IMP mutant phenotype; ISO sequence orthology; ISS sequence or structural similarity

Genes annotated directly (4):
- Dynll1 (dynein light chain LC8-type 1): enables, ISO; IEA
- Ddah1 (dimethylarginine dimethylaminohydrolase 1): enables, ISS; IEA
- Cav1 (caveolin 1, caveolae protein): enables, IDA (part of negative regulation of nitric-oxide synthase activity; occurs in caveola) PMID:11100121; IDA (part of negative regulation of nitric-oxide synthase activity; occurs in plasma membrane) PMID:11100121; IMP (part of negative regulation of nitric-oxide synthase activity) PMID:11498544; ISO
- Atp2b4 (ATPase, Ca++ transporting, plasma membrane 4): enables, IEA; ISO

GO term: nitric-oxide synthase inhibitor activity
Binds to and stops, prevents or reduces the activity of nitric oxide synthase.
Identifier: GO:0036487
Synonyms: nitric oxide synthase inhibitor activity; NOS inhibitor activity
Parent terms: is a enzyme inhibitor activity; is a nitric-oxide synthase regulator activity
